Organism: Homo sapiens
Source: Probes & Drugs

Targets (5):
- ADRB2 (adrenoceptor beta 2): biochemical pActivity 7.24; cellular pActivity 6.12
- ALDH1A1 (aldehyde dehydrogenase 1 family member A1): biochemical pActivity 4.4
- CACNA1C (calcium voltage-gated channel subunit alpha1 C): cellular pActivity 5.96
- FFP: biochemical pActivity 4.4
- MAPT (microtubule associated protein tau): biochemical pActivity 4.88

Compound: (±)-SDZ-201 106
